# positive regulation of mitotic cytokinetic process

Organism: Sus scrofa
Source: Gene Ontology annotations
Aspect: biological process
Evidence codes: IEA electronic annotation

Any process that activates or increases the frequency, rate or extent of mitotic cytokinetic process.

Genes annotated directly: involved in, IEA (6):
ARF6, EXOC7, KIF20B, NUP62, RAB11A, RAB11FIP3

Identifier: GO:1903438
Synonyms: up regulation of mitotic cytokinetic process; up-regulation of mitotic cytokinetic process; upregulation of mitotic cytokinetic process
Parent terms: is a regulation of mitotic cytokinetic process; is a positive regulation of mitotic cytokinesis
Regulates: positively regulates mitotic cytokinetic process
